Transcription factor: ZNF496 (zinc finger protein 496)
Species: Homo sapiens
Database: ChEA3, ARCHS4 co-expression library
Content: the 300 genes whose expression follows the factor's most closely across public RNA-seq samples

Co-expressed genes (300):
SRF, ILF3, RCC2, TRIM28, XPO1, PRRC2A, CBX2, POLE, CAD, RCOR2, IGF2BP1, LMNB2, TCF3, RUNX1T1, NSD2, CHD4, CPSF1, EEF2, BAG6, EHMT2, GCN1, TEAD2, SMARCA4, HCFC1, HNRNPDLP2,
MTA1, ABL1, FSCN1, VARS1, HMGA1, KIFC1, TONSL, FOXK1, PRRC2B, HNRNPL, SMARCC1, CECR2, KDM1A, SNRNP200, POLR1A, NACC1, LIN28A, IGF2BP3, DDX11, SFPQ, SYNGAP1, FBXL19, SUGP2, PTPRS, FUS,
INCENP, SSRP1, ZNF609, UBR4, CARM1, SREBF2, INTS1, ZMYM3, SYMPK, TRIM71, PODXL, CIZ1, GIGYF1, GOLGA2P7, SETD5, HNRNPA1, LMNB1, ACIN1, DAZAP1, EPHB4, PLCG1, TUBB, HMGB3P24, NANOS1, CRAMP1,
NCAPD2, NONO, SALL2, PELP1, POLD1, ZC3H7B, POM121, URB1, LRRK1, IPO5, KMT2D, PFAS, NT5DC2, STRN4, SMARCD1, LARP1, PPIAP15, SEPHS1, ZSCAN10, PHC1, KIF26A, YEATS2, SCRIB, FGFR1, PRKCSH,
PTK7, FBN3, ATP6V0E1, PRR12, EIF3C, ZNF207, HERC2, ERCC2, GANAB, FOXM1, GRIK5, ARID1A, LLGL1, TICRR, U2AF2, GTF2I, TRAF7, VRTN, PRKDC, HNRNPUL1, SMG5, DOT1L, ZNF512B, HIRA, RECQL4,
PDPR, LONP1, TRRAP, PBX2, GTF3C1, SOX12, TNRC18, SETD1A, DNMT3B, CDH24, ANKS6, NUP205, RAVER1, ATXN2L, EEF1G, SF3B3, PRPF8, GATAD2A, SRRM2, DBN1, MAZ, ANAPC1, HDGF, HNRNPU, CHML,
PRMT1, IGF2BP2, USP42, MTCL2, KPNB1, OBSL1, EXTL3, DDB1, PKD1P1, HIC2, KDM5C, PLCXD1, ERF, NOC2L, SND1, XPO5, MSH6, PAICS, CHAF1A, EZH1, PKN1, TRAF4, POU5F1, ATN1, ZNF532,
CHERP, NCOR2, UBFD1, NPLOC4, HIP1, UBTF, VARS2, PKN3, LZTS2, ACACA, PABPC4, CSNK1E, HUWE1, RBM15B, MDC1, BAZ1B, EIF4B, DNAAF5, LIG1, YBX1, ARID3B, MSI2, LSM14B, SF1, WDR6,
KHDRBS1, TNPO2, ADAMTS7, SF3A2, MDN1, PHC1P1, SMO, KIF18B, MYO19, CDC25A, CCAR2, CCDC85C, MYL12A, ZNF598, ARFGAP1, LRPPRC, CHTF18, JARID2, ITM2B, PDCD11, CELSR3, RCC1, WIZ, POM121C, PYCR1,
BCR, GJC1, TBCD, AARS1, ARVCF, FZD7, GPC4, NSD1, CLDN6, KDM5B, TCOF1, SNRPA, HNRNPA0, GSE1, GTPBP1, CDT1, ATXN3, OSTF1, DCHS1, INTS3, CKAP5, INPPL1, AMER1, TAF6, SCAP,
HHLA1, SOX13, ARL6IP5, HNRNPAB, ATAD3A, NCAPG2, SCP2, JRK, HYOU1, UBA1, UBR5, NASP, BCL9, PARP1, SRCAP, PPP1R26, THOP1, MAST2, DHX37, LDB1, EIF3B, DHX9, SEC16A, DDX42, ESPL1,
HNRNPD, FRAS1, MYBBP1A, KDM2B, KHSRP, SLC25A29, B4GALNT4, ACVR2B, C13orf42, TOMM20, PRPF19, TCF20, POLRMT, ZMYND8, NUP210, TAF1C, MEGF8, NLGN2, LAMA5, ZNF219, ZNF445, ZNF407, BOP1, IPO7, PABPN1
